GO term: ribosomal subunit
Species: Gallus gallus
Database: Gene Ontology annotations
Description: Either of the two subunits of a ribosome: the ribosomal large subunit or the ribosomal small subunit.
Identifier: GO:0044391
Parent terms: is a ribonucleoprotein complex; part of ribosome
Child terms with annotated genes: large ribosomal subunit (76); small ribosomal subunit (49)
Aspect: cellular component
Evidence codes: IEA electronic annotation

Genes annotated directly (2):
- MRPL23 (mitochondrial ribosomal protein L23): part of, IEA
- RPL15 (ribosomal protein L15): part of, IEA

Further genes annotated to more specific terms (121):
- MRPS30 (mitochondrial ribosomal protein S30)
- MRPL36 (mitochondrial ribosomal protein L36)
- RPL27A (ribosomal protein L27a)
- MRPS27 (mitochondrial ribosomal protein S27)
- MRPL1 (mitochondrial ribosomal protein L1)
- LOC107049046 (60S ribosomal protein L17)
- RPL23 (ribosomal protein L23)
- MRPL10 (mitochondrial ribosomal protein L10)
- MRPS9 (mitochondrial ribosomal protein S9)
- TPD52 (tumor protein D52)
- RPL35 (ribosomal protein L35)
- RPLP2 (ribosomal protein lateral stalk subunit P2)
- MRPL46 (mitochondrial ribosomal protein L46)
- RPS28 (ribosomal protein S28)
- RPS23 (ribosomal protein S23)
- RPS17 (ribosomal protein S17)
- RPS15A (ribosomal protein S15a)
- MRPL47 (mitochondrial ribosomal protein L47)
- MRPS34 (mitochondrial ribosomal protein S34)
- RPL19 (ribosomal protein L19)
- RPS26 (ribosomal protein S26)
- DHX29 (DExH-box helicase 29)
- RPS15 (ribosomal protein S15)
- MRPL39 (mitochondrial ribosomal protein L39)
- MRPL27 (mitochondrial ribosomal protein L27)
- MRPL43 (mitochondrial ribosomal protein L43)
- MRPL32 (mitochondrial ribosomal protein L32)
- RPS14 (ribosomal protein S14)
- MRPL37 (mitochondrial ribosomal protein L37)
- RPL36A (ribosomal protein L36a)
- MRPL12 (mitochondrial ribosomal protein L12)
- MRPL17 (mitochondrial ribosomal protein L17)
- RPL26
- MRPS12 (mitochondrial ribosomal protein S12)
- RPL30 (ribosomal protein L30)
- RPS6 (ribosomal protein S6)
- RPLP0 (ribosomal protein lateral stalk subunit P0)
- MRPS2 (mitochondrial ribosomal protein S2)
- RPS21 (ribosomal protein S21)
- RPL37A (ribosomal protein L37a)
- RPL37 (ribosomal protein L37)
- MRPL21 (mitochondrial ribosomal protein L21)
- RPL9 (ribosomal protein L9)
- RPL13 (ribosomal protein L13)
- RPL36 (ribosomal protein L36)
- RPS2 (ribosomal protein S2)
- MRPL16 (mitochondrial ribosomal protein L16)
- MRPL50 (mitochondrial ribosomal protein L50)
- DAP3 (death associated protein 3)
- RPL29 (ribosomal protein L29)
- MRPL28 (mitochondrial ribosomal protein L28)
- MRPL55 (mitochondrial ribosomal protein L55)
- LOC107055485 (60S ribosomal protein L17-like)
- RPS7 (ribosomal protein S7)
- RPLP1 (ribosomal protein lateral stalk subunit P1)
- RPSA2 (ribosomal protein SA)
- RPL6 (ribosomal protein L6)
- MRPS35 (mitochondrial ribosomal protein S35)
- RPL4 (ribosomal protein L4)
- MRPL22 (mitochondrial ribosomal protein L22)
- MRPL44 (mitochondrial ribosomal protein L44)
- MRPS18A (mitochondrial ribosomal protein S18A)
- MRPS6 (mitochondrial ribosomal protein S6)
- A0A8V0XMD7
- RPL31 (ribosomal protein L31)
- MRPS10 (mitochondrial ribosomal protein S10)
- MRPL3 (mitochondrial ribosomal protein L3)
- RPS3 (ribosomal protein S3)
- RPS4Y1 (ribosomal protein S4 Y1)
- MRPS26 (mitochondrial ribosomal protein S26)
- MRPS16 (mitochondrial ribosomal protein S16)
- RPL21 (ribosomal protein L21)
- RPL8 (ribosomal protein L8)
- MRPS7 (mitochondrial ribosomal protein S7)
- RPL39L (ribosomal protein L39 like)
- RPS29 (ribosomal protein S29)
- MRPL15 (mitochondrial ribosomal protein L15)
- MRPS5 (mitochondrial ribosomal protein S5)
- MRPS15 (mitochondrial ribosomal protein S15)
- RPS20 (ribosomal protein S20)
- A0A8V1A7B7
- RPS27 (ribosomal protein S27)
- RPS16 (ribosomal protein S16)
- MRPS14 (mitochondrial ribosomal protein S14)
- RPL27 (ribosomal protein L27)
- RPL12 (ribosomal protein L12)
- MRPL40 (mitochondrial ribosomal protein L40)
- MRPL49 (mitochondrial ribosomal protein L49)
- MRPS17 (mitochondrial ribosomal protein S17)
- RPL3 (ribosomal protein L3)
- RPS13 (ribosomal protein S13)
- RPS27L (ribosomal protein S27 like)
- MRPS31 (mitochondrial ribosomal protein S31)
- MRPL58 (mitochondrial ribosomal protein L58)
- RPS24 (ribosomal protein S24)
- MRPL51 (mitochondrial ribosomal protein L51)
- RPS10 (ribosomal protein S10)
- RPL23A (ribosomal protein L23a)
- RPL26L1 (ribosomal protein L26 like 1)
- LOC121107538 (mitochondrial ribosomal protein L9)
- MRPL42 (mitochondrial ribosomal protein L42)
- RPL5 (ribosomal protein L5)
- RPS3A (ribosomal protein S3A)
- RPS11 (ribosomal protein S11)
- MRPL53 (mitochondrial ribosomal protein L53)
- RPL14 (ribosomal protein L14)
- RPL18A (ribosomal protein L18a)
- MRPL20 (mitochondrial ribosomal protein L20)
- MRPL30 (mitochondrial ribosomal protein L30)
- RPL10A (ribosomal protein L10a)
- MRPS11 (mitochondrial ribosomal protein S11)
- MRPL41 (mitochondrial ribosomal protein L41)
- MRPS18C (mitochondrial ribosomal protein S18C)
- RPL10L (ribosomal protein L10-like)
- MRPS22 (mitochondrial ribosomal protein S22)
- MRPL19 (mitochondrial ribosomal protein L19)
- RPS12 (ribosomal protein S12)
- MRPL2 (mitochondrial ribosomal protein L2)
- RPL7A (ribosomal protein L7a)
- RPL35A (ribosomal protein L35a)
- RPL7 (ribosomal protein L7)
